# Brooke-Spiegler syndrome

Organism: Drosophila melanogaster
Source: Alliance of Genome Resources disease annotations
Evidence codes: IEA electronic annotation

A skin disease that is characterized by the development of several types of tumors from the skin, has material basis in heterozygous mutation in the CYLD gene on chromosome 16q12.

Associated genes (1):
- CYLD (Cylindromatosis): implicated via orthology, IEA based on CYLD (Hsa)

Identifier: DOID:0050693
Synonyms: Ancell-Spiegler cylindromas; BRSS; BSS; CYLD cutaneous syndrome; dermal eccrine cylindroma; familial cylindromatosis
Parent terms: is a autosomal dominant disease; is a Skin Neoplasms; is a Hereditary Neoplastic Syndromes
